defense response to symbiont
Canis lupus familiaris, Gene Ontology annotations

Reactions triggered in response to the presence of a symbiont that act to protect or prevent damage to the host.

Identifier: GO:0140546
Parent terms: is a defense response to other organism
Child terms with annotated genes: antimicrobial humoral response (84); innate immune response (326)
Aspect: biological process
Further genes annotated only to more specific terms: 380
Evidence codes: IEA electronic annotation

Genes annotated directly (1):
- JAK2 (Janus kinase 2): involved in, IEA
